Organism: Homo sapiens
Source: miEAA, NPInter mature

microRNAs (61):
hsa-miR-103a-2-5p, hsa-miR-1197, hsa-miR-1207-3p, hsa-miR-1233-3p, hsa-miR-1286, hsa-miR-1324, hsa-miR-133a-3p, hsa-miR-133b, hsa-miR-151a-3p, hsa-miR-15a-3p, hsa-miR-15b-3p, hsa-miR-15b-5p, hsa-miR-16-1-3p, hsa-miR-18a-3p, hsa-miR-18b-5p, hsa-miR-1911-3p, hsa-miR-192-3p, hsa-miR-195-3p, hsa-miR-212-5p, hsa-miR-215-5p, hsa-miR-221-3p, hsa-miR-224-5p, hsa-miR-23a-3p, hsa-miR-23b-3p, hsa-miR-23c,
hsa-miR-28-3p, hsa-miR-296-3p, hsa-miR-3139, hsa-miR-323a-3p, hsa-miR-342-3p, hsa-miR-346, hsa-miR-365a-3p, hsa-miR-365b-3p, hsa-miR-3681-3p, hsa-miR-372-3p, hsa-miR-377-3p, hsa-miR-423-3p, hsa-miR-424-3p, hsa-miR-424-5p, hsa-miR-4279, hsa-miR-4288, hsa-miR-4290, hsa-miR-431-5p, hsa-miR-4644, hsa-miR-485-3p, hsa-miR-486-3p, hsa-miR-494-3p, hsa-miR-497-3p, hsa-miR-501-3p, hsa-miR-502-5p,
hsa-miR-503-3p, hsa-miR-532-3p, hsa-miR-626, hsa-miR-632, hsa-miR-665, hsa-miR-670-5p, hsa-miR-6838-5p, hsa-miR-6884-5p, hsa-miR-708-3p, hsa-miR-761, hsa-miR-940

microRNA set: EGLN2
